# Mammary Carcinoma

Organism: Homo sapiens
Source: Harmonizome dataset DisGeNET Gene-Disease Associations
Set type: disease
Association: gene-disease associations curated from genetic association studies
Measurement: genetic association by data aggregation from genome-wide association and other genetic association studies

Genes (642):
HBA1, CYP1A1, BMP4, CSF3, LTBP4, RPL23A, SOX10, SOX9, RPL6, ENO1, YAP1, DLL1, DYNC2H1, SMAD4, SGK1, IFNB1, CAT, THEMIS2, FOXA1, NOTCH3, MDH2, DDIT3, PGAM1, TF, SPATA18,
WWOX, SELENOP, CUL5, ID4, TGFA, HNRNPL, ROR1, APOBEC3A, DSC3, ARF1, TP53BP2, GPX2, VEGFB, KRT71, CDC42, CDKN2A, CD6, SNAI1, OCLN, SLC2A10, PPARA, ANXA4, TKT, BRCA2, IGFBP7,
PHGDH, ZSWIM5, SLCO1B1, UBLCP1, COTL1, UMPS, NDN, RAD51, ETV6, FLT1, MMP14, WT1, ETV4, PPM1D, RPS14, BARD1, NOP9, EP300, EDNRB, CTNNB1, MTDH, CYP19A1, ALK, FST, APC2,
PDPK1, CCNE2, NR2F1, THRSP, EIF6, NUDT2, MRPS28, ACTA2, MAN2C1, SFRP1, SNRPD3, ACTB, TRPS1, NOS2, YBX1, NISCH, HPSE, RMND1, LMNA, MED28, XDH, DAP3, MST1, G0S2, UPK1B,
HOXB13, SYNE1, RGS2, PLIN2, ATP7B, NOTCH1, CYP2D6, MEIS1, S100A6, BCAR3, DLL4, BASP1, SLC25A10, EFEMP1, GDA, HHEX, TANK, YWHAZ, ANGPTL4, RB1CC1, PRC1, IL24, PTBP1, CHEK1, BCL2A1,
LEP, ARTN, NQO1, MED12, RAD54L, RRAD, KMT2D, ATP5IF1, KRAS, PTHLH, RPL31, EEF2, CLDN4, TFAP2A, KRT5, TUBB2B, RAD51C, RPS7, SNCG, RCN1, TXN, VDR, TSC22D1, CDA, BRIP1,
LIMD2, NME1, CMC2, TGM2, LPL, STAT5B, CCT5, SLC2A5, RASA1, BAG1, PER3, FKBPL, RELA, ATG10, HEYL, ANO1, FLNA, CD109, NQO2, CYP1B1, MRPS22, COMT, TRERF1, HNRNPA1, SLC5A5,
RIBC2, TFF3, CSF2, ABCC1, SPP1, RBP4, ABCG2, RAD51B, TP53, ZEB1, HES1, KRT18, FGFR1, C1QBP, IL6ST, PLK2, TNFSF10, MRPL9, EFNA1, UBE2I, KLHDC10, HNRNPK, GPX4, JMJD6, PAEP,
NOS3, IGF1, TNIP1, IDO1, GATA3, LEPR, LLGL1, DEK, EEF1A1, RET, PAK1, IL10, MMP3, CPT1A, PGR, B3GNT1, NDRG1, EMSY, ACTN4, PIK3CA, DKK1, SRSF2, HP, MDM4, MPZL1,
LRRC37A, FOS, ACHE, UVRAG, RARB, DHFR, GRB7, CDKN1B, PSMA4, TIMP1, NUDT17, TLE3, NHERF1, DNMT1, RPS6, RCCD1, CXCL3, ALDOA, ARHGDIA, EZR, SOD2, H6PD, HMMR, NFKBIA, FOXM1,
DNMT3A, MAP3K1, BIRC2, SLC10A6, TFPI2, LDHB, SFRP2, AR, NTRK3, TNF, CAPZB, L3MBTL3, RBM3, CCNH, SERPINB5, HEY1, ANXA1, LSR, FBXW7, IGBP1, ADAM15, GATM, INSIG1, FBL, NSUN6,
TLE4, KDR, SIRT1, NAT2, GSTK1, PADI4, REPS2, RSPO3, CDH1, SERPINB2, STAT3, COL5A1, SLC28A1, SFRP5, ZNF366, PRLR, DES, STARD8, XRCC2, MRPL13, HIF1A, CST6, MAP2K7, STXBP4, IBSP,
MMP9, ELP1, XRCC3, PDGFA, SHMT1, PTN, RPS4X, ID3, CAV1, STMN1, BAP1, ADAMTS1, PEBP1, HRAS, PSME1, EGF, ZEB2, MFGE8, RARA, EVL, CD74, RIC8A, FOXP3, FOXQ1, TP63,
ESR1, VPS39, CASK, GALNT16, CKAP4, RECQL, CRHR1, MGP, FGF3, CTU2, NCOA4, MYH9, SRC, CNR2, PIN1, FHL2, MTFMT, RASSF1, PHB1, BAX, CNN3, VAMP8, RNF182, PABPC1, DIO3,
CENPF, GRIK2, BMP2, PLA2G4A, RBP1, AURKA, CORO1A, ERBB3, NCOA2, JUN, TUBB3, MAL, MTR, FGF10, CXCR4, AKT1, ITSN2, AKAP12, ESRRA, HOXD11, MDM2, NOTCH4, CTU1, ATM, FTO,
KCNH1, WNT10B, EPB41L3, SLC39A6, H2AX, CXCL2, PTGS1, ADAM10, ZC3H11A, BCHE, PIM1, DTX3, ALKBH8, JAG2, TMEM25, SCARB1, RXRB, CYP24A1, TP53BP1, MRPS7, ESR2, AKT2, CCND1, SLC2A2, NMBR,
SLC2A1, S100A1, SLC6A3, TPM3, RPLP2, NR5A2, CXCL9, SETD2, LGR6, ELK3, SCD, NECTIN2, VEGFC, ACTG1, WNT7B, LRRC37A2, KNG1, NSMF, ADAR, TMEM37, RPS6KB2, EEF1B2, CFL1, ARAF, S100A8,
JAG1, S100B, TRIM33, HSP90AA1, MACIR, UBR5, UCP2, MTHFR, FGF1, TOP2A, GGT1, EZH2, EGFR, GPNMB, SYNJ2, ZNF404, PRDX2, HOXB9, APRT, CYP3A4, FABP7, HRG, CCNE1, KRT8, NR2F6,
NRIP1, BMPR2, SREBF2, AFP, CDS1, HAPLN4, UBD, H3-3B, FURIN, LSP1, MME, ACVR1, PTPRD, CCL20, SPINT2, GH1, COL7A1, SLC16A3, LRRC3B, RB1, THBS1, RPS8, PIK3R1, GZMB, PLEKHD1,
FN1, GPI, MT-CO1, MKI67, NOTCH2, HIC1, NSD2, MMP1, CLUL1, RALYL, APC, DNMT3B, CSF1R, STAT5A, HMOX1, CDK4, KLHDC7A, KITLG, EPOR, MT3, NRCAM, LEF1, AQP1, GSS, MRPL19,
TOX3, ATF4, H2BC12, HADHB, ANXA2, TCL1B, GDF10, LGALS7, AHR, TYMS, ARRDC3, SLCO6A1, IGF1R, GUCY1A2, LLGL2, LAMTOR5, PRL, E2F1, CLIC1, CSN3, H2BC4, MRC2, TFRC, CXCL12, ALCAM,
ZNF365, SULT1A1, BRCA1, FASN, CLDN1, BIRC5, TP73, TBX3, ABCB1, HNRNPR, HEY2, AREG, ACSL1, NCOA1, TGFB1, BCL2, CYP17A1, KRT14, RPE65, S1PR1, ADCY5, EIF5A, CHEK2, EIF2S2, CADM1,
SNAI2, LPAR1, RPL3, MTOR, FLACC1, DUSP6, F3, BTN3A2, GJA1, RAN, SETBP1, RAF1, ADAM33, EPHX1, CD44, DEPP1, TAFA4, PTEN, EPHB4, MMP2, LBX1, CDK1, FGD5, ERBB2, TERT,
PPP1R12B, EPCAM, NCOA3, MIF, GPX1, CSF1, CASP8, SNX32, PDE2A, TRMT11, IL1B, GSTP1, ELP3, TP53I3, RASGRF2, STC2, PPARGC1B, PKM, ICAM5, GPER1, PARP1, FGFR2, SIM1, HSPA1B, PTGS2,
PTGER1, CASP7, FABP4, GNAI2, IFNG, VIM, NRG1, IGFBP5, CDH5, DPYD, IL6, LIN7A, ABL1, PDZK1, METTL6, KIT, MRPS23, LOXL2, NCOR1, AGR2, ETS2, MECOM, CDH2, LDHAL6B, EXO1,
CSN2, CD40, CXCL8, NDUFS3, UBE2C, SLC12A2, ZNF432, FGF4, APOBEC3B, DBI, ANKRD34A, RNF115, PALB2, H1-2, KLK10, SLC67A1, PCDHGB6

Link: https://www.disgenet.org/browser/0/1/0/C1257925
